Organism: Rattus norvegicus
Source: Gene Ontology annotations
Aspect: biological process
Evidence codes: IBA biological aspect of ancestor

Genes annotated directly (2):
- Nudt14 (nudix hydrolase 14): involved in, IBA
- Nudt5 (nudix hydrolase 5): involved in, IBA

Further genes annotated to more specific terms (294):
AABR07028748.1 AABR07071101.1 Abcc6 Abcc9 AC110981.1 Ada Adcy1 Adcy10 Adcy2 Adcy3 Adcy4 Adcy5 Adcy6 Adcy7 Adcy8 Adcy9 Adcyap1 Adcyap1r1 Adk Adnp Adpgk Adsl Adss1 Adss2 Ak1
Ak2 Ak3 Ak4 Ak5 Ak9 Aldoa Aldoart2 Aldob Aldoc Ampd1 Ampd2 Ampd3 Aprt Atic Atp1a2 Atp1b1 Atp2b2 Atp5f1a Atp5f1b Atp5f1c Atp5f1d Atp5f1e Atp5mc1 Atp5mc1l1 Atp5mc2
Atp5mc2l1 Atp5mc2l2 Atp5mc3 Atp5me Atp5mf Atp5mg Atp5mgl3 Atp5pb Atp5pd Atp5pf Atp5po Atp6v1a Atp6v1b1 Atp6v1b2 Atp7a Bad Bcl2l13 Bpgm Cacnb4 Cad Cartpt Cda Cfh Clpx Cmpk1
Col6a1 Cox11 Cox6b2 Ctns Ctps1 Ctps2 Dck Dhodh Dlgap2 Dpyd Dpys Ednrb Efl1 Eno1 Eno2 Eno3 Eno4 Enpp1 Enpp3 ENSRNOG00000062879 ENSRNOG00000063421 ENSRNOG00000066253 ENSRNOG00000066746 Entpd1 Entpd4
Entpd5 Entpd6 Entpd7 Epha2 Fabp1 Fam3a Fignl1 Fkrp Foxk1 Foxk2 G6pd Galk1 Galt Gapdh Gapdhl10 Gapdhl2 Gapdhl3 Gapdhs Gart Gck Gda Gimap7 Gmpr2 Gmps Gnai3
Gnat1 Gpi Gtpbp1 Guca2b Gucy1a1 Gucy1a2 Gucy1b1 Gucy1b2 Gucy2c Gucy2d Gucy2e Gucy2f Gucy2g Guk1 Hint1 Hint1l2 Hk1 Hk2 Hk3 Hkdc1 Hprt1 Hrh3 Hspa12a Hspa1a Hspa1b
Hspa8 Impdh1 Impdh2 Itpa Ldhc Letmd1 Lipa LOC100361879 LOC108352348 LOC120094262 LOC120096209 LOC120097069 LOC120101714 LOC134480667 LOC134480898 LOC134481589 LOC134483923 LOC246267 Lrrk2 Mfn1 Mfsd8 Mims2 Mir100hgl mt-Atp6 mt-Atp8
Mthfd1 Mthfd1-ps1 Mttp Myh3 Myh6 Myh7 Myh8 Nme1 Nme2 Nme3 Nme4 Nme5 Nme6 Nme7 Nmnat1 Nppa Nppb Nppc Npr1 Npr2 Nt5c Nt5c1a Nt5c1b Nt5c2 Nt5c3a
Nt5e Nt5m Ntsr1 Nudt18 Nudt2 Nudt9 Ola1 Opa1 Paics Papss1 Papss2 Parg Parp1 Pde10a Pde1a Pde2a Pde4a Pde4b Pde4c Pde4d Pde5a Pde7a Pde8b Pde9a Pfas
Pfkfb1 Pfkfb2 Pfkfb3 Pfkfb4 Pfkl Pfkm Pfkp Pgam1 Pgam2 Pgk1 Pgk1l1 Pgk2 Pklr Pkm Pkml1 Pnp Ppat Prps1 Prps1l1 Prps1l3 Prps2 Prpsap1 Prpsap2 Ptger2 Ptger3
Ptger4 Pygl Rab23 Ran Rfk Rfk-ps3 Rhoa Rhoq Rnaseh2b Rora Rundc3a S100a1 Sdha Sdhb Sdhc Sdhd Selenon Slc25a13 Slc25a25 Stoml2 Sult1a1 Sult1b1 Sult1c3 Sult1e1 Sult2a1
Sult2b1 Taf3 Tgfb1 Tpi1 Tpi1l1 Tpi1l2 Uck1 Uck2 Uckl1 Ucp2 Umps Upb1 Upp1 Upp2 Uprt Urad Urah Vcp Xdh

GO term: ribose phosphate metabolic process
The chemical reactions and pathways involving ribose phosphate, any phosphorylated ribose sugar.
Identifier: GO:0019693
Synonyms: ribose phosphate metabolism
Parent terms: is a organophosphate metabolic process; is a carbohydrate derivative metabolic process
Child terms with annotated genes: ribonucleotide metabolic process (291); ribose phosphate biosynthetic process (135); 5-phosphoribose 1-diphosphate metabolic process (7)
